Relations of Homo sapiens CENPBD1P in curated interaction databases, through Pathway Commons

CENPBD1P interacts with PBX2 (BIND/HPRD) [PMID 14667819]; RIGI (BioGRID) [PMID 32513696]; VIRMA (BioGRID) [PMID 29507755]; XRN1 (HPRD) [PMID 15231747].